microRNA set: UNC13B
Species: Homo sapiens
Database: miEAA, miRTarBase mature

microRNAs (4):
hsa-let-7b-5p, hsa-miR-221-3p, hsa-miR-375-3p, hsa-miR-92a-3p
